Disease: pernicious anemia
Species: Homo sapiens
Database: Alliance of Genome Resources disease annotations
Description: A nutritional deficiency disease that is characterized by a decrease in red blood cells due to malabsorption of vitamin B12, has symptom fatigue, pallor, shortness of breath, glossitis, ataxia, and/or paresthesia, has material basis in atrophic gastritis, autoimmune disorder affecting the production or function of intrinsic factor, and/or genetic factors.
Identifier: DOID:13381
Synonyms: Addison's anaemia; Addison's anemia; Addison anemia; Addisons anemia; Biermer's anaemia; Biermer's anemia
Parent terms: is a vitamin B12 deficiency; is a megaloblastic anemia
Child terms with annotated genes: congenital intrinsic factor deficiency (1)
Evidence codes: IDA direct assay

Associated genes (1):
- CBLIF (cobalamin binding intrinsic factor): implicated, IDA PMID:167441; IDA PMID:4434116
